Fetal leydig cells, Gonad
Gallus gallus, singleCellBase

Papers: Insights into Gonadal Sex Differentiation Provided by Single-Cell Transcriptomics in the Chicken Embryo
Tissue: Gonad

Markers, PMID 32268081 (2):
CYP17A1, STAR
